Organism: Homo sapiens
Source: DSigDB
Evidence: PubChem bioassay activity

Targets (3):
- ESR1 (estrogen receptor 1): Potency 38.5708 uM
- AHR (aryl hydrocarbon receptor): AhR Potency (uM) 32.4533 uM; Potency 54.4827 uM
- VDR (vitamin D receptor): Potency 7.0795 uM

Compound: Prothiofos
